autosomal dominant hyper-IgE syndrome 1 with recurrent infections
Rattus norvegicus, Alliance of Genome Resources disease annotations

A hyper IgE syndrome that has material basis in heterozygous mutation in the STAT3 gene on chromosome 17q21.

Identifier: DOID:3261
Synonyms: autosomal dominant HIES; Buckley syndrome; HIES1; hyper IgE recurrent infection syndrome 1; hyper-IgE recurrent infection syndrome 1, autosomal dominant; hyper-IgE recurrent infection syndrome, autosomal dominant
Parent terms: is a autosomal dominant disease; is a hyper IgE syndrome
Evidence codes: IEA electronic annotation

Associated genes (2):
- Il4r (interleukin 4 receptor): implicated via orthology, IEA based on IL4R (Hsa)
- Stat3 (signal transducer and activator of transcription 3): implicated via orthology, IEA based on STAT3 (Hsa), Stat3 (Mmu)
